# cyclic nucleotide catabolic process

Organism: Xenopus laevis
Source: Gene Ontology annotations
Aspect: biological process
Evidence codes: IEA electronic annotation

The chemical reactions and pathways resulting in the breakdown of a cyclic nucleotide, a nucleotide in which the phosphate group is in diester linkage to two positions on the sugar residue.

Genes annotated directly (2):
- cnp.L (2',3'-cyclic nucleotide 3' phosphodiesterase L homeolog): acts upstream of or within, IEA
- cnp.S (2',3'-cyclic nucleotide 3' phosphodiesterase S homeolog): acts upstream of or within, IEA

Further genes annotated to more specific terms (6):
pde8a.S pde8a.L pde4b.L pde4a.S pde4b.S pde4c.S

Identifier: GO:0009214
Synonyms: cyclic nucleotide breakdown; cyclic nucleotide catabolism; cyclic nucleotide degradation
Parent terms: is a nucleotide catabolic process; is a cyclic nucleotide metabolic process
Child terms with annotated genes: cAMP catabolic process (6)
